# MDAMB157 BREAST TenPx07

Organism: Homo sapiens
Source: Enrichr library CCLE Proteomics 2020
Set type: proteins with high abundance in a cell line or tissue by mass spectrometry
Resource: https://portals.broadinstitute.org/ccle

Genes (352):
AAK1, ABCB5, ABCD4, ACAN, ACOX2, ADAM19, ADAMTS5, ADCK2, ADSS1, ALKBH7, AMZ2, ANKRD31, ANKRD50, ANO2, ANO8, ANXA6, AP4B1, AP4M1, AR, ARAF, ARL6IP1, ASPSCR1, ATAT1, ATG13, AUP1,
AURKA, BAG6, BBS9, BCAS3, BICD2, BLTP1, BMP1, BRAF, BTN3A1, C7orf25, CALHM2, CALHM5, CAP2, CAPN6, CCDC144A, CCDC150, CCDC88A, CCNE1, CDC25B, CDX1, CENPE, CEP104, CEP41, CFTR, CHMP3,
CHPF, CHST2, CHSY1, CITED2, CNIH4, COL3A1, COL6A1, COMMD1, CPA4, CRBN, CRLF1, CTAG1A, CUL7, CUL9, CYP1B1, CYTH1, DAPK2, DDX39A, DMXL1, DNAH1, DPP8, DUOX1, DVL1, DVL2, DVL3,
E2F3, ECPAS, EIF4G3, ELOF1, EMC9, ENO1, EPHA8, EPM2A, EPS15L1, EVA1B, EVI5L, F8A1, FAAP100, FAM184B, FAM3D, FAM50A, FAM50B, FAM89B, FBN3, FBXL12, FBXO2, FBXO9, FEM1B, FLCN, FOXRED2,
GAA, GAL3ST2, GDI1, GDI2, GDPGP1, GET4, GGT5, GPR108, GPS1, GRB14, GRIA1, GTF2IRD2B, HARS1, HARS2, HEATR6, HERC1, HOMER3, HSPBP1, ICOSLG, IFT25, IGFN1, IGHM, INPP5E, IPO13, ISG15,
ISOC2, ISYNA1, ITGAM, JADE2, JAGN1, JAKMIP1, JMJD6, KCMF1, KCTD2, KDM4D, KDM7A, KIF1B, KIF26B, KIF5C, KIF7, KLHDC3, KLHL12, KLHL5, KLHL9, LCMT1, LRFN3, LRRC31, LRRC4B, LRRC58, LRRFIP1,
LSM1, LSM11, LTAP1, MAN1C1, MAN2B1, MAP1LC3A, MAP2K4, MAP3K6, MAPK10, MAPK14, MAPK9, MED11, MED20, MIB2, MICA, MIF4GD, MIIP, MKLN1, MKRN2, MLXIPL, MOB2, MPV17, MRC2, MRPL16, MSTN,
MTOR, MTR, MYH6, MYOZ2, MYT1L, NAT14, NECTIN3, NINL, NMT2, NOG, NOX1, NOXO1, NPHP3, NPLOC4, NPR3, NRBP1, OXSR1, PABPC4, PANK2, PARP12, PCDH18, PCOLCE, PDGFRB, PEG3, PEPD,
PEX2, PGLS, PHAF1, PHF1, PIK3CD, PIK3R2, PIKFYVE, PKD1, PLCG1, PLIN3, PMEPA1, PNPLA6, POMT1, PORCN, PPP1R12C, PPP1R3F, PPP2R5B, PPP3CC, PRAF2, PRAM1, PRIMPOL, PRKAR1A, PRKCZ, PRSS1, PSME4,
PTBP2, PTPN21, PTPRZ1, R3HDM4, RAB2A, RAB2B, RASA3, RBKS, RC3H1, RIC1, RIN3, RIPK4, RIT1, RNF135, RNF14, ROS1, RPS6KB1, RPS6KC1, RPTOR, RPUSD1, RTEL1, SAXO6, SDCCAG8, SDK2, SEC13,
SEC61A2, SERAC1, SGCE, SH2B3, SIPA1L2, SIRT2, SLC22A17, SLC35A2, SMAD9, SNTA1, SNX14, SOSTDC1, SPAG9, SPANXB1, SPIN3, SPON2, SRD5A1, SRGAP2, SRP19, STARD3, SUMO2, SUMO3, SV2A, SVBP, SYNGR3,
TADA1, TANC2, TANGO6, TBC1D10A, TBC1D22B, TBC1D25, TBC1D9, TBCB, TBCD, TBX1, TCEA2, TDRD12, TET1, TGFB3, THADA, THEMIS, THUMPD3, TLK2, TMC7, TMEM167A, TMEM205, TMEM245, TMEM39B, TNPO2, TRAPPC2,
TRAPPC3, TRAPPC5, TRIL, TRIM26, TRIM65, TRMT1, TTC28, TTC3, TTC39A, TTK, TUBA1C, TUBAL3, TUBB6, TUT1, TUT4, TYMP, TYW3, UBE4B, UFD1, URGCP, URI1, USP11, USP18, USP25, USP32,
USP33, USP46, USP9X, VPS41, WASHC3, WBP2, WDR24, WDR26, WDR35, WDR54, WDR62, WIPI2, WRAP73, WWC2, XPO1, XRCC3, YPEL5, ZDHHC24, ZDHHC4, ZFYVE1, ZNF331, ZNF335, ZNF394, ZNF580, ZNF70,
ZNF787, ZSCAN31
